# glucan 1,6-alpha-glucosidase activity

Organism: Bos taurus
Source: Gene Ontology annotations
Aspect: molecular function
Evidence codes: IEA electronic annotation

Catalysis of the hydrolysis of (1->6)-alpha-D-glucosidic linkages in (1->6)-alpha-D-glucans and derived oligosaccharides.

Genes annotated directly (1):
- GAA (alpha glucosidase): enables, IEA

Identifier: GO:0043896
Synonyms: glucan-1,6-alpha-glucosidase activity
Parent terms: is a alpha-glucosidase activity
